Organism: Homo sapiens
Source: Enrichr library Virus-Host PPI P-HIPSTer 2020
Set type: human proteins that interact, or are predicted to interact, with a virus or viral protein
Resource: http://phipster.org/

Genes (25):
BAG3 HSPA5 FASLG ATM DIAPH1 ARHGEF11 STAT1 ENAH EGFR EVL YLPM1 GRB2 FMNL1 PDE4D SRC DAAM1 CD8A ITGA4 FN1 SRPK2 STAT3 WASF1 PFAS B2M EZR

Gene set: Hepatitis C virus genotype 2 E1 protein
